# small male preputial gland

Organism: Rattus norvegicus
Source: Rat Genome Database, Mammalian Phenotype annotations

reduced size of the sebaceous glands of the corona and neck of the glans penis

Genes whose perturbation gives this phenotype (1):
- Edaradd (EDAR associated via death domain): PMID:22013926

Identifier: MP:0002716
Synonyms: decreased male preputial gland size; small male preputial glands
Parent terms: is a abnormal male preputial gland morphology; is a small sebaceous gland
